Pathway: EGF receptor signaling pathway
Species: Homo sapiens
Database: PANTHER Pathway, Enrichment Map gene sets
Identifier: P00018

Genes (88):
- AKT1 (AKT serine/threonine kinase 1)
- AKT2 (AKT serine/threonine kinase 2)
- AKT3 (AKT serine/threonine kinase 3)
- ARAF (A-Raf proto-oncogene, serine/threonine kinase)
- BRAF (B-Raf proto-oncogene, serine/threonine kinase)
- DAB2IP (DAB2 interacting protein)
- EGFR (epidermal growth factor receptor)
- ERBB2 (erb-b2 receptor tyrosine kinase 2)
- ERBB3 (erb-b2 receptor tyrosine kinase 3)
- ERBB4 (erb-b2 receptor tyrosine kinase 4)
- GAB1 (GRB2 associated binding protein 1)
- GAB2 (GRB2 associated binding protein 2)
- GAB3 (GRB2 associated binding protein 3)
- GRAP (GRB2 related adaptor protein)
- HRAS (HRas proto-oncogene, GTPase)
- MAP2K1 (mitogen-activated protein kinase kinase 1)
- MAP2K2 (mitogen-activated protein kinase kinase 2)
- MAP2K3 (mitogen-activated protein kinase kinase 3)
- MAP2K4 (mitogen-activated protein kinase kinase 4)
- MAP2K6 (mitogen-activated protein kinase kinase 6)
- MAP2K7 (mitogen-activated protein kinase kinase 7)
- MAP3K2 (mitogen-activated protein kinase kinase kinase 2)
- MAP3K3 (mitogen-activated protein kinase kinase kinase 3)
- MAP3K4 (mitogen-activated protein kinase kinase kinase 4)
- MAP3K5 (mitogen-activated protein kinase kinase kinase 5)
- MAPK1 (mitogen-activated protein kinase 1)
- MAPK10 (mitogen-activated protein kinase 10)
- MAPK11 (mitogen-activated protein kinase 11)
- MAPK12 (mitogen-activated protein kinase 12)
- MAPK13 (mitogen-activated protein kinase 13)
- MAPK14 (mitogen-activated protein kinase 14)
- MAPK3 (mitogen-activated protein kinase 3)
- MAPK8 (mitogen-activated protein kinase 8)
- MAPK9 (mitogen-activated protein kinase 9)
- MRAS (muscle RAS oncogene homolog)
- NF1 (neurofibromin 1)
- NRAS (NRAS proto-oncogene, GTPase)
- PEBP1 (phosphatidylethanolamine binding protein 1)
- PEBP4 (phosphatidylethanolamine binding protein 4)
- PHLDB2 (pleckstrin homology like domain family B member 2)
- PIK3C2A (phosphatidylinositol-4-phosphate 3-kinase catalytic subunit type 2 alpha)
- PIK3C2B (phosphatidylinositol-4-phosphate 3-kinase catalytic subunit type 2 beta)
- PIK3C3 (phosphatidylinositol 3-kinase catalytic subunit type 3)
- PIK3CA (phosphatidylinositol-4,5-bisphosphate 3-kinase catalytic subunit alpha)
- PIK3CB (phosphatidylinositol-4,5-bisphosphate 3-kinase catalytic subunit beta)
- PIK3CD (phosphatidylinositol-4,5-bisphosphate 3-kinase catalytic subunit delta)
- PIK3CG (phosphatidylinositol-4,5-bisphosphate 3-kinase catalytic subunit gamma)
- PIK3R5 (phosphoinositide-3-kinase regulatory subunit 5)
- PLCG1 (phospholipase C gamma 1)
- PLCG2 (phospholipase C gamma 2)
- PRKCA (protein kinase C alpha)
- PRKCB (protein kinase C beta)
- PRKCD (protein kinase C delta)
- PRKCE (protein kinase C epsilon)
- PRKCG (protein kinase C gamma)
- PRKCH (protein kinase C eta)
- PRKCI (protein kinase C iota)
- PRKCQ (protein kinase C theta)
- PRKCZ (protein kinase C zeta)
- PRKD1 (protein kinase D1)
- PRKD2 (protein kinase D2)
- PRKD3 (protein kinase D3)
- RAC1 (Rac family small GTPase 1)
- RAC2 (Rac family small GTPase 2)
- RAF1 (Raf-1 proto-oncogene, serine/threonine kinase)
- RASA1 (RAS p21 protein activator 1)
- RASA2 (RAS p21 protein activator 2)
- RASA4 (RAS p21 protein activator 4)
- RASA4B (RAS p21 protein activator 4B)
- RASAL2 (RAS protein activator like 2)
- RRAS (RAS related)
- RRAS2 (RAS related 2)
- SHC1 (SHC adaptor protein 1)
- SHC2 (SHC adaptor protein 2)
- SHC3 (SHC adaptor protein 3)
- SOS1 (SOS Ras/Rac guanine nucleotide exchange factor 1)
- SOS2 (SOS Ras/Rho guanine nucleotide exchange factor 2)
- SPRY1 (sprouty RTK signaling antagonist 1)
- SPRY2 (sprouty RTK signaling antagonist 2)
- SPRY3 (sprouty RTK signaling antagonist 3)
- SPRY4 (sprouty RTK signaling antagonist 4)
- STAT1 (signal transducer and activator of transcription 1)
- STAT2 (signal transducer and activator of transcription 2)
- STAT3 (signal transducer and activator of transcription 3)
- STAT4 (signal transducer and activator of transcription 4)
- STAT5A (signal transducer and activator of transcription 5A)
- STAT5B (signal transducer and activator of transcription 5B)
- STAT6 (signal transducer and activator of transcription 6)
